Organism: Mus musculus (genes given as human orthologs)
Source: Harmonizome dataset IMPC Knockout Mouse Phenotypes
Set type: phenotype
Association: gene-phenotype associations from phenotyping studies of knockout mice
Measurement: association by various assays depending on phenotype

Genes (152):
ABCE1, ABLIM3, ACTG1, ACVR2A, AFF4, ANAPC15, ANKRD52, APBB2, ASB7, ATG9B, ATP13A1, ATP8B1, AXIN2, BABAM1, BAG5, BAMBI, BBS1, BTBD7, BTF3P11, C1orf21, C1QTNF12, CCN3, CDK20, CEP135, CEP97,
CHD1, CNDP2, CNNM2, COMMD3-BMI1, CPXM1, CWC22, DACH2, DLG5, DNM1, DZIP1L, ELAVL1, ELOA3P, ERCC4, FAM32A, FBXW9, FMO3, FOCAD, FOXD4L6, FOXE3, FUZ, GABPA, GAPVD1, GARNL3, GGNBP2, GP2,
GPA33, GRIK5, GSG1L, HACD3, HESX1, IL9R, INO80C, INPP5J, IPO7, ITGB6, JUN, KCNT1, KRT14, LHFPL6, LRCH2, LRRC8A, LUC7L, MAB21L2, MALRD1, MAPK6, MBD6, MCL1, MELTF, MFSD1, MGST2,
MMACHC, MMP15, MOGS, MYB, MYCBP2, MYCT1, NALCN, NIFK, NXN, OAS1, OR1E3, PAX6, PCCB, PCNT, PDIK1L, PGBD1, PGBD5, PHIP, PIGN, PITX3, PLPPR5, PMPCA, PRKAB1, PSPH, PTCHD3,
PYGO2, RAB34, RAC1, RANBP17, RBBP4, RBM22, RBM25, RBM45, REXO1, RGL1, RIOK3, RIT1, RNF10, RNF168, S100A1, SACK1D, SLC22A3, SLC25A1, SLC36A1, SLC38A7, SMG5, SNAI2, SNX3, SPP1, SPRED1,
TAAR8, TBC1D32, TBR1, TBX1, TCAF2C, TCF21, TCTN1, TCTN3, TENM4, TM4SF4, TMEM209, TOGARAM1, UBN2, UFSP2, UGGT1, UGT1A6, UNC5CL, XPO1, XPO5, YIPF6, YY2, ZBTB5, ZC3H11B, ZC3H4, ZNF414,
ZNF503, ZNF852

Set: anophthalmia
Absence of the globe or eyeball. (Human Phenotype Ontology, HP_0000528)
